carbohydrate catabolic process
Xenopus laevis, Gene Ontology annotations

The chemical reactions and pathways resulting in the breakdown of carbohydrates, any of a group of organic compounds based of the general formula Cx(H2O)y.

Identifier: GO:0016052
Synonyms: carbohydrate breakdown; carbohydrate catabolism; carbohydrate degradation; catabolic carbohydrate metabolic process; catabolic carbohydrate metabolism
Parent terms: is a carbohydrate metabolic process; is a catabolic process
Child terms with annotated genes: polysaccharide catabolic process (2); glycolytic process (38); alditol catabolic process (3); monosaccharide catabolic process (4)
Aspect: biological process
Evidence codes: IEA electronic annotation; ISS sequence or structural similarity

Genes annotated directly (1):
- enosf1.S (enolase superfamily member 1 S homeolog): acts upstream of or within, IEA; ISS

Genes annotated directly: acts upstream of or within, IEA (4):
ctbs.L, gba3.L, ctbs.S, lctl.L

Further genes annotated to more specific terms (45):
gk.L, pklr.S, gapdh.L, aldob.S, rbks.L, eno4.L, hkdc1.S, gapdh.S, eno1.S, bpgm.L, pgk1.L, pkm.S, pgk1.S, tpi1.S, eno1.L, pgam2.S, pfkp.S, pgam1.L, pfkm.L, pgam2.L, pkm.L, hk1.L, gpi.L, hk3.S, aldoa.S,
aldoa.L, foxk2.L, aldob.L, hk3.L, galk1.L, pgam1.S, bpgm.S, tpi1.L, agl.S, gck.L, agl.L, pfkp.L, aldoc.L, gk5.L, gk.S, pklr.L, hkdc1.L, eno3.L, gpi.S, pfkm.S
